PMC5314349-srep42899-s1.xls-10 Up miRNAs 178 Gene-Wnt Signaling 91
Homo sapiens, Enrichr library Rummagene signatures

Study: PMC5314349
Set type: gene sets mined from supplementary tables of open-access papers
Resource: https://rummagene.com/

Labelled up (93):
BMPR2, SOX11, HNF1A, AXIN2, TGFBR3, LRP6, ACVR2A, AKT3, TP53, CSNK2A3, JUN, DKK2, DVL1P1, SOX9, TPTEP2-CSNK1E, SOX13, GJA1, BCL9, ACVR2B, CCND1, CSNK1A1, WNT1, GNAO1, SOX4, NR5A2,
WNT10A, WNT3A, SOX17, SOX6, ACVR1C, GSK3B, WNT4, DVL1, BTRC, CDH2, TCF3, CSNK1G3, HDAC1, PPP2R5C, SOX5, APC2, WNT7B, CSNK1G1, CSNK1E, SOX12, RARB, WNT16, WNT8B, PPM1L, PPP2R5A,
CSNK2A1, KREMEN1, PPP2R2A, PPP2R1B, FZD1, WIF1, PPP2CA, WNT5B, DKK1, FZD5, RARG, WNT5A, FZD4, SOX7, WNT2B, TCF4, MARK2, H2BW1, WNT9B, PTPA, APPL1, FZD3, SOX2, TGFBR2, FZD10,
TLE4, LEF1, FZD6, FRZB, UBC, ACVR1, CDH1, CTNNB1, CDH12, CDKN2A, SRC, FZD2, PPP2R3A, WNT7A, TGFBR1, PPP2R1A, PPP2CB, TGFB2
